Set: GOBP_POSITIVE_REGULATION_OF_EOSINOPHIL_MIGRATION
Species: Mus musculus
Database: MSigDB 2026.2.Mm, GO biological process
Description: positive regulation of eosinophil migration
Exact source: GO:2000418

Members (5):
Adam8, Ccl24, Dapk2, Il4, Ptgdr2
